GO term: N-acetyl-beta-glucosaminyl-derivative 4-beta-N-acetylgalactosaminyltransferase activity
Species: Rattus norvegicus
Database: Gene Ontology annotations
Description: Catalysis of the reaction: an N-acetyl-beta-D-glucosaminyl derivative + UDP-N-acetyl-alpha-D-galactosamine = an N-acetyl-beta-D-galactosaminyl-(1->4)-N-acetyl-beta-D-glucosaminyl derivative + UDP + H+.
Identifier: GO:0033842
Synonyms: N-acetyl-beta-glucosaminyl-glycoprotein 4-beta-N-acetylgalactosaminyltransferase activity
Parent terms: is a acetylgalactosaminyltransferase activity
Aspect: molecular function
Evidence codes: IEA electronic annotation

Genes annotated directly (2):
- B4galnt3 (beta-1,4-N-acetyl-galactosaminyl transferase 3): enables, IEA
- B4galnt4 (beta-1,4-N-acetyl-galactosaminyl transferase 4): enables, IEA
